Term: ICD10:Q777
Species: Homo sapiens
Database: DISEASES (Jensen lab), knowledge channel; confidence from 1 to 5

Genes annotated directly (1):
- CHST3 (carbohydrate sulfotransferase 3): confidence 5, MedlinePlus
